Gene list: phosphoric ester hydrolase activity
Species: Homo sapiens
Database: Harmonizome dataset GO Molecular Function Annotations 2023
Description: Catalysis of the reaction: RPO-R' + H2O = RPOOH + R'H. This reaction is the hydrolysis of any phosphoric ester bond, any ester formed from orthophosphoric acid, O=P(OH)3. (Gene Ontology, GO_0042578)
Link: http://amigo.geneontology.org/amigo/term/GO:0042578
Set type: molecular function
Association: gene-molecular function associations from curated gene annotations
Measurement: association by literature curation

Genes (53):
DUSP13B, PPP5C, DUSP11, SMPDL3B, MPPED2, DUSP8, GDPD3, PLCXD1, DUSP18, PHOSPHO1, SAMHD1, FRA10AC1, DUSP5, PPP1CC, PXYLP1, APEX2, PLCXD3, ENPP1, DUSP3, PTPRM, APEX1, SACM1L, SMPDL3A, HDHD2, DUSP23,
DUSP16, PLCXD2, PTPRJ, PHOSPHO2, PPP1CA, PGAM5, ENPP7, PPP1CB, DUSP4, SMPD2, ACP3, PUDP, PTPRO, NANP, DUSP28, SBF1, ATP1A2, PTPN22, DUSP12, DCPH1, PRUNE1, SMPD3, LHPP, DUSP10, DUSP15,
GDPD1, EPHX2, ENPP6
